Organism: Homo sapiens
Source: miEAA, GO Annotations indirect mature

microRNAs (506):
hsa-let-7a-2-3p, hsa-let-7b-5p, hsa-let-7c-5p, hsa-let-7g-3p, hsa-miR-1-3p, hsa-miR-100-5p, hsa-miR-101-3p, hsa-miR-103a-2-5p, hsa-miR-106a-5p, hsa-miR-106b-5p, hsa-miR-10a-5p, hsa-miR-10b-5p, hsa-miR-1178-3p, hsa-miR-1224-3p, hsa-miR-1227-5p, hsa-miR-1229-3p, hsa-miR-1229-5p, hsa-miR-1237-3p, hsa-miR-1238-3p, hsa-miR-124-3p, hsa-miR-1248, hsa-miR-1252-5p, hsa-miR-1253, hsa-miR-1255a, hsa-miR-1255b-5p,
hsa-miR-125a-3p, hsa-miR-125b-2-3p, hsa-miR-125b-5p, hsa-miR-1260a, hsa-miR-1260b, hsa-miR-1262, hsa-miR-127-5p, hsa-miR-1273h-3p, hsa-miR-1273h-5p, hsa-miR-1276, hsa-miR-1277-5p, hsa-miR-128-3p, hsa-miR-1285-3p, hsa-miR-1287-5p, hsa-miR-129-1-3p, hsa-miR-129-2-3p, hsa-miR-129-5p, hsa-miR-1296-3p, hsa-miR-1305, hsa-miR-130a-3p, hsa-miR-130b-3p, hsa-miR-130b-5p, hsa-miR-132-3p, hsa-miR-1343-5p, hsa-miR-136-5p,
hsa-miR-140-3p, hsa-miR-141-3p, hsa-miR-142-3p, hsa-miR-1468-3p, hsa-miR-149-3p, hsa-miR-149-5p, hsa-miR-150-3p, hsa-miR-153-5p, hsa-miR-154-3p, hsa-miR-155-5p, hsa-miR-15a-5p, hsa-miR-15b-5p, hsa-miR-16-5p, hsa-miR-17-5p, hsa-miR-181a-2-3p, hsa-miR-181a-5p, hsa-miR-181b-5p, hsa-miR-181c-5p, hsa-miR-181d-3p, hsa-miR-181d-5p, hsa-miR-1827, hsa-miR-183-3p, hsa-miR-183-5p, hsa-miR-186-3p, hsa-miR-188-3p,
hsa-miR-188-5p, hsa-miR-18a-3p, hsa-miR-190a-3p, hsa-miR-191-5p, hsa-miR-1910-5p, hsa-miR-1913, hsa-miR-1914-3p, hsa-miR-1914-5p, hsa-miR-1915-5p, hsa-miR-192-5p, hsa-miR-193b-3p, hsa-miR-195-5p, hsa-miR-196a-3p, hsa-miR-196a-5p, hsa-miR-197-5p, hsa-miR-1972, hsa-miR-19a-3p, hsa-miR-19b-3p, hsa-miR-200a-5p, hsa-miR-200b-3p, hsa-miR-200b-5p, hsa-miR-200c-3p, hsa-miR-203a-3p, hsa-miR-204-5p, hsa-miR-205-5p,
hsa-miR-20a-5p, hsa-miR-20b-5p, hsa-miR-21-5p, hsa-miR-210-5p, hsa-miR-211-5p, hsa-miR-2113, hsa-miR-212-3p, hsa-miR-215-5p, hsa-miR-216a-3p, hsa-miR-219a-1-3p, hsa-miR-219b-5p, hsa-miR-221-3p, hsa-miR-223-5p, hsa-miR-224-5p, hsa-miR-2278, hsa-miR-24-3p, hsa-miR-25-3p, hsa-miR-2682-5p, hsa-miR-27a-3p, hsa-miR-27b-3p, hsa-miR-29a-3p, hsa-miR-29b-2-5p, hsa-miR-301a-3p, hsa-miR-301b-3p, hsa-miR-302a-3p,
hsa-miR-302b-3p, hsa-miR-302b-5p, hsa-miR-302c-3p, hsa-miR-302d-3p, hsa-miR-302d-5p, hsa-miR-302e, hsa-miR-30a-5p, hsa-miR-30b-3p, hsa-miR-30c-1-3p, hsa-miR-30c-2-3p, hsa-miR-31-5p, hsa-miR-3119, hsa-miR-3122, hsa-miR-3124-3p, hsa-miR-3126-5p, hsa-miR-3127-3p, hsa-miR-3132, hsa-miR-3145-3p, hsa-miR-3150a-3p, hsa-miR-3154, hsa-miR-3155a, hsa-miR-3155b, hsa-miR-3156-3p, hsa-miR-3158-3p, hsa-miR-3159,
hsa-miR-3160-5p, hsa-miR-3163, hsa-miR-3173-3p, hsa-miR-3175, hsa-miR-3177-5p, hsa-miR-3184-5p, hsa-miR-3187-5p, hsa-miR-3190-5p, hsa-miR-32-3p, hsa-miR-32-5p, hsa-miR-3200-5p, hsa-miR-320a-3p, hsa-miR-320e, hsa-miR-323b-3p, hsa-miR-324-3p, hsa-miR-324-5p, hsa-miR-335-3p, hsa-miR-335-5p, hsa-miR-339-5p, hsa-miR-345-5p, hsa-miR-34a-5p, hsa-miR-34b-5p, hsa-miR-3611, hsa-miR-3613-3p, hsa-miR-3616-3p,
hsa-miR-362-5p, hsa-miR-3620-3p, hsa-miR-363-3p, hsa-miR-3666, hsa-miR-367-3p, hsa-miR-3678-3p, hsa-miR-3681-3p, hsa-miR-3689a-3p, hsa-miR-3689b-3p, hsa-miR-3689c, hsa-miR-369-3p, hsa-miR-3692-3p, hsa-miR-3714, hsa-miR-371a-5p, hsa-miR-372-3p, hsa-miR-372-5p, hsa-miR-373-3p, hsa-miR-374a-5p, hsa-miR-374b-5p, hsa-miR-375-3p, hsa-miR-378a-3p, hsa-miR-378a-5p, hsa-miR-381-5p, hsa-miR-3909, hsa-miR-3913-5p,
hsa-miR-3926, hsa-miR-3928-5p, hsa-miR-3929, hsa-miR-3934-5p, hsa-miR-3942-3p, hsa-miR-3978, hsa-miR-410-3p, hsa-miR-412-3p, hsa-miR-423-5p, hsa-miR-4257, hsa-miR-4260, hsa-miR-4263, hsa-miR-4266, hsa-miR-4269, hsa-miR-4279, hsa-miR-4280, hsa-miR-4282, hsa-miR-4284, hsa-miR-4286, hsa-miR-4289, hsa-miR-429, hsa-miR-4295, hsa-miR-4303, hsa-miR-4311, hsa-miR-4312,
hsa-miR-433-3p, hsa-miR-433-5p, hsa-miR-4421, hsa-miR-4428, hsa-miR-4433a-5p, hsa-miR-4434, hsa-miR-4436b-3p, hsa-miR-4438, hsa-miR-4452, hsa-miR-4474-5p, hsa-miR-4477b, hsa-miR-4478, hsa-miR-4481, hsa-miR-4484, hsa-miR-4496, hsa-miR-449c-5p, hsa-miR-4501, hsa-miR-450a-1-3p, hsa-miR-4516, hsa-miR-452-3p, hsa-miR-454-3p, hsa-miR-455-3p, hsa-miR-4632-5p, hsa-miR-4639-3p, hsa-miR-4645-5p,
hsa-miR-4649-3p, hsa-miR-4656, hsa-miR-4659a-3p, hsa-miR-4659b-3p, hsa-miR-4661-3p, hsa-miR-4673, hsa-miR-4687-5p, hsa-miR-4691-5p, hsa-miR-4695-5p, hsa-miR-4701-3p, hsa-miR-4704-5p, hsa-miR-4712-3p, hsa-miR-4716-3p, hsa-miR-4717-3p, hsa-miR-4719, hsa-miR-4720-5p, hsa-miR-4722-3p, hsa-miR-4722-5p, hsa-miR-4728-5p, hsa-miR-4732-5p, hsa-miR-4737, hsa-miR-4745-5p, hsa-miR-4749-3p, hsa-miR-4753-3p, hsa-miR-4768-3p,
hsa-miR-4778-3p, hsa-miR-4779, hsa-miR-4786-5p, hsa-miR-4793-3p, hsa-miR-4797-5p, hsa-miR-4799-5p, hsa-miR-483-3p, hsa-miR-484, hsa-miR-486-3p, hsa-miR-487a-3p, hsa-miR-488-3p, hsa-miR-489-3p, hsa-miR-491-5p, hsa-miR-493-3p, hsa-miR-494-3p, hsa-miR-496, hsa-miR-499a-3p, hsa-miR-499b-3p, hsa-miR-5002-5p, hsa-miR-500a-3p, hsa-miR-500a-5p, hsa-miR-500b-5p, hsa-miR-5010-3p, hsa-miR-5011-5p, hsa-miR-502-5p,
hsa-miR-507, hsa-miR-508-5p, hsa-miR-5093, hsa-miR-511-3p, hsa-miR-511-5p, hsa-miR-512-3p, hsa-miR-513a-5p, hsa-miR-514a-3p, hsa-miR-514b-3p, hsa-miR-516a-5p, hsa-miR-5189-5p, hsa-miR-518a-5p, hsa-miR-5193, hsa-miR-5194, hsa-miR-5196-3p, hsa-miR-519a-3p, hsa-miR-519b-3p, hsa-miR-519c-3p, hsa-miR-519d-3p, hsa-miR-520a-3p, hsa-miR-520b-3p, hsa-miR-520c-3p, hsa-miR-520d-3p, hsa-miR-520e-3p, hsa-miR-520g-3p,
hsa-miR-520h, hsa-miR-526b-3p, hsa-miR-527, hsa-miR-532-3p, hsa-miR-539-5p, hsa-miR-548ae-3p, hsa-miR-548ah-3p, hsa-miR-548aj-3p, hsa-miR-548aj-5p, hsa-miR-548am-3p, hsa-miR-548an, hsa-miR-548aq-3p, hsa-miR-548at-5p, hsa-miR-548aw, hsa-miR-548c-3p, hsa-miR-548f-5p, hsa-miR-548g-5p, hsa-miR-548j-3p, hsa-miR-548p, hsa-miR-548s, hsa-miR-548x-3p, hsa-miR-548x-5p, hsa-miR-551b-5p, hsa-miR-557, hsa-miR-5571-3p,
hsa-miR-5571-5p, hsa-miR-5579-5p, hsa-miR-5580-3p, hsa-miR-5582-3p, hsa-miR-5582-5p, hsa-miR-561-3p, hsa-miR-5680, hsa-miR-5687, hsa-miR-5692b, hsa-miR-5692c, hsa-miR-5693, hsa-miR-5699-3p, hsa-miR-5700, hsa-miR-5702, hsa-miR-5703, hsa-miR-571, hsa-miR-574-5p, hsa-miR-576-5p, hsa-miR-579-3p, hsa-miR-582-5p, hsa-miR-583, hsa-miR-589-3p, hsa-miR-590-3p, hsa-miR-605-5p, hsa-miR-6083,
hsa-miR-612, hsa-miR-6131, hsa-miR-6134, hsa-miR-615-3p, hsa-miR-617, hsa-miR-618, hsa-miR-627-3p, hsa-miR-629-3p, hsa-miR-643, hsa-miR-649, hsa-miR-6501-3p, hsa-miR-6509-3p, hsa-miR-651-3p, hsa-miR-6512-3p, hsa-miR-6513-5p, hsa-miR-654-3p, hsa-miR-659-3p, hsa-miR-660-3p, hsa-miR-661, hsa-miR-664b-3p, hsa-miR-665, hsa-miR-670-3p, hsa-miR-6715b-3p, hsa-miR-6715b-5p, hsa-miR-6720-5p,
hsa-miR-6727-3p, hsa-miR-6734-5p, hsa-miR-6735-5p, hsa-miR-6736-5p, hsa-miR-6738-5p, hsa-miR-6739-3p, hsa-miR-6740-3p, hsa-miR-6742-3p, hsa-miR-6744-5p, hsa-miR-6747-3p, hsa-miR-6748-3p, hsa-miR-6749-3p, hsa-miR-6754-3p, hsa-miR-6755-3p, hsa-miR-6756-3p, hsa-miR-6758-3p, hsa-miR-6758-5p, hsa-miR-6763-5p, hsa-miR-6768-3p, hsa-miR-6770-5p, hsa-miR-6776-5p, hsa-miR-6777-3p, hsa-miR-6779-3p, hsa-miR-6779-5p, hsa-miR-6780a-5p,
hsa-miR-6785-5p, hsa-miR-6788-5p, hsa-miR-6790-3p, hsa-miR-6792-3p, hsa-miR-6794-5p, hsa-miR-6799-5p, hsa-miR-6806-3p, hsa-miR-6808-5p, hsa-miR-6809-3p, hsa-miR-6815-3p, hsa-miR-6821-3p, hsa-miR-6825-5p, hsa-miR-6830-3p, hsa-miR-6832-3p, hsa-miR-6832-5p, hsa-miR-6837-3p, hsa-miR-6841-3p, hsa-miR-6843-3p, hsa-miR-6844, hsa-miR-6845-3p, hsa-miR-6847-5p, hsa-miR-6848-3p, hsa-miR-6849-3p, hsa-miR-6852-3p, hsa-miR-6854-3p,
hsa-miR-6856-5p, hsa-miR-6860, hsa-miR-6861-5p, hsa-miR-6866-3p, hsa-miR-6867-5p, hsa-miR-6868-3p, hsa-miR-6873-5p, hsa-miR-6875-3p, hsa-miR-6875-5p, hsa-miR-6878-5p, hsa-miR-6879-5p, hsa-miR-6881-3p, hsa-miR-6883-5p, hsa-miR-6885-3p, hsa-miR-6887-3p, hsa-miR-6891-5p, hsa-miR-6893-5p, hsa-miR-6895-5p, hsa-miR-7-5p, hsa-miR-7106-3p, hsa-miR-7106-5p, hsa-miR-7109-3p, hsa-miR-7151-5p, hsa-miR-7152-3p, hsa-miR-7154-5p,
hsa-miR-7160-5p, hsa-miR-7161-3p, hsa-miR-7162-3p, hsa-miR-760, hsa-miR-764, hsa-miR-766-3p, hsa-miR-767-5p, hsa-miR-7703, hsa-miR-7843-5p, hsa-miR-7977, hsa-miR-8066, hsa-miR-8083, hsa-miR-8485, hsa-miR-873-5p, hsa-miR-877-3p, hsa-miR-877-5p, hsa-miR-887-5p, hsa-miR-890, hsa-miR-892b, hsa-miR-92a-3p, hsa-miR-92b-3p, hsa-miR-93-3p, hsa-miR-93-5p, hsa-miR-935, hsa-miR-936,
hsa-miR-937-5p, hsa-miR-939-3p, hsa-miR-939-5p, hsa-miR-940, hsa-miR-942-5p, hsa-miR-98-5p

microRNA set: WW domain binding (GO:0050699)
